ovarian serous carcinoma
Danio rerio, Alliance of Genome Resources disease annotations

An ovarian carcinoma that has material basis in the lining of the ovary and produces a serum-like fluid.

Identifier: DOID:0050933
Synonyms: serous carcinoma of ovary
Parent terms: is a ovarian carcinoma
Evidence codes: IEA electronic annotation

Associated genes (12):
- arhgef10la (Rho guanine nucleotide exchange factor 10 like a): implicated via orthology, IEA based on ARHGEF10L (Hsa)
- arhgef10lb (Rho guanine nucleotide exchange factor 10 like b): implicated via orthology, IEA based on ARHGEF10L (Hsa)
- ccng1 (cyclin G1): marker via orthology, IEA based on CCNG1 (Hsa)
- ehf (ets homologous factor): marker via orthology, IEA based on EHF (Hsa)
- map2k4a (mitogen-activated protein kinase kinase 4a): implicated via orthology, IEA based on MAP2K4 (Hsa)
- map2k4b (mitogen-activated protein kinase kinase 4b): implicated via orthology, IEA based on MAP2K4 (Hsa)
- ncam1a (neural cell adhesion molecule 1a): marker via orthology, IEA based on NCAM1 (Hsa)
- ncam1b (neural cell adhesion molecule 1b): marker via orthology, IEA based on NCAM1 (Hsa)
- ptena (phosphatase and tensin homolog A): marker via orthology, IEA based on PTEN (Hsa)
- ptenb (phosphatase and tensin homolog B): marker via orthology, IEA based on PTEN (Hsa)
- wt1a (WT1 transcription factor a): marker via orthology, IEA based on WT1 (Hsa)
- wt1b (WT1 transcription factor b): marker via orthology, IEA based on WT1 (Hsa)
